Organism: Bos taurus
Source: Gene Ontology annotations
Aspect: molecular function
Evidence codes: IBA biological aspect of ancestor; IEA electronic annotation; ISS sequence or structural similarity

Genes annotated directly (1):
- DLD (dihydrolipoamide dehydrogenase): enables, IEA; ISS; IBA

GO term: dihydrolipoyl dehydrogenase (NADH) activity
Catalysis of the reaction: N(6)-[(R)-dihydrolipoyl]-L-lysyl-[protein] + NAD+ = N(6)-[(R)-lipoyl]-L-lysyl-[protein] + NADH + H+.
Identifier: GO:0004148
Parent terms: is a oxidoreductase activity, acting on a sulfur group of donors, NAD(P) as acceptor
